Organism: Homo sapiens
Source: Harmonizome dataset GeneRIF Biological Term Annotations
Set type: biological term
Association: gene-biological term associations from literature-supported statements describing functions of genes
Measurement: association by literature curation

Genes (45):
- PTAFR (platelet activating factor receptor)
- IL6 (interleukin 6)
- CRP (C-reactive protein)
- NFKBIB (NFKB inhibitor beta)
- IL17A (interleukin 17A)
- CFH (complement factor H)
- CCL20 (C-C motif chemokine ligand 20)
- PTGS2 (prostaglandin-endoperoxide synthase 2)
- MMP9 (matrix metallopeptidase 9)
- NFKBIA (NFKB inhibitor alpha)
- SELPLG (selectin P ligand)
- FCGR2A (Fc gamma receptor IIa)
- CD40 (CD40 molecule)
- KRT10 (keratin 10)
- PPP3R1 (protein phosphatase 3 regulatory subunit B, alpha)
- TFPI (tissue factor pathway inhibitor)
- IRAK4 (interleukin 1 receptor associated kinase 4)
- IFNG (interferon gamma)
- CD40LG (CD40 ligand)
- C3 (complement C3)
- C4BPB (complement component 4 binding protein beta)
- TLR2 (toll like receptor 2)
- IL1RN (interleukin 1 receptor antagonist)
- NFKB1 (nuclear factor kappa B subunit 1)
- CASP3 (caspase 3)
- CXCL8 (C-X-C motif chemokine ligand 8)
- DEFA1 (defensin alpha 1)
- ITGAM (integrin subunit alpha M)
- NOS2 (nitric oxide synthase 2)
- MBL2 (mannose binding lectin 2)
- DEFA3 (defensin alpha 3)
- SERPINE1 (serpin family E member 1)
- CARD8 (caspase recruitment domain family member 8)
- NLRP1 (NLR family pyrin domain containing 1)
- CALCA (calcitonin related polypeptide alpha)
- PLG (plasminogen)
- MIF (macrophage migration inhibitory factor)
- IL10 (interleukin 10)
- FN1 (fibronectin 1)
- FCN2 (ficolin 2)
- NLRP3 (NLR family pyrin domain containing 3)
- C4BPA (complement component 4 binding protein alpha)
- NFKBIE (NFKB inhibitor epsilon)
- TONSL (tonsoku like, DNA repair protein)
- TLR4 (toll like receptor 4)

Set: pneumococcal
